mex-6
Caenorhabditis elegans, WormEnrichr library PPI Hubs BioGRID 2018

Set type: interaction partners of the named gene

Genes (9):
- alp-1 (LIM zinc-binding domain-containing protein;PDZ and LIM domain protein Zasp)
- C14C11.2 (YDG domain-containing protein)
- emb-9 (Collagen alpha-1(IV) chain)
- fubl-1 (K Homology domain-containing protein)
- gei-4 (BZIP domain-containing protein)
- mex-6 (Zinc finger protein mex-6)
- pat-12 (Protein pat-12)
- vbh-1 (RNA helicase)
- ZC317.7 (YDG domain-containing protein)
